Organism: Homo sapiens
Source: Harmonizome dataset CCLE Cell Line Proteomics
Set type: cell line
Association: gene-cell line associations by differential expression of genes across cell lines
Measurement: protein expression by mass spectrometry

Genes (328):
BCAP29 MTARC1 TAF1 ADGRG6 PABIR2 PDE5A DCUN1D4 USP28 MITD1 DCBLD1 SUGCT DDX54 MTMR1 SPIN2B TERF2 RPP30 REEP5 FBLIM1 DIS3L RPP38 PIGG SCML2 GTPBP6 MERTK SHKBP1
NDUFC1 CBR4 AP2S1 TMEM134 PHF1 PATZ1 SLC35F6 MOCS2 ARVCF CBX2 TLCD3A TFDP2 RBM47 ARID5B RAB11A SP100 GGA2 KIF7 ITGA3 LONP2 LUM TCOF1 UBXN4 ARHGEF5 MAP2K6
PRAG1 HPDL ZNF292 DACH1 CRADD WDR33 SNRPD2 TMOD3 SLC17A5 RSBN1 RECQL NDUFS7 MRPL57 SWAP70 NCK1 PI4KAP2 COX14 ZNF177 PCGF5 EXTL2 DCLK3 ALCAM APOA1 FANCD2 PDSS2
SEC24B PALLD BRD4 POLR3A SYNCRIP PLD3 PQBP1 SKA1 FRMPD3 TMEM167A PIP4K2C CNOT4 BCAS3 USP54 TFB1M NME2 NENF FYN ELOVL5 XPC METTL15 CYRIA TMEM33 BAIAP2L1 FSTL1
FKBP8 GBP2 NUP133 UCHL5 KPTN AGO2 HACL2 SLC35A3 CASK PSMD12 GSTZ1 DERL1 EPHB3 SF3A2 NCEH1 VPS29 RALGAPA2 ABCB8 KANK2 TENT4B ACAT1 KIF18B NDUFA13 PGM2 CD2BP2
LRP11 RAD18 RPS6KA5 PCYOX1L FRMD6 ARHGEF28 CSDE1 SCAF8 CPS1 SBF1 SCAMP4 PYGB AFAP1 CD9 RNF185 GNB3 LPIN3 LRMDA CNPY4 RAB10 PTK2 APOO ZNFX1 WDR47 FAM89A
TRIM38 PIGH CHMP2A RXRA RASSF1 DNAJB14 DDX21 SMAD3 JMJD6 AHCY NPC1L1 KCTD20 DCUN1D3 HNRNPH3 KLF4 RPL37 EMC3 HACD2 SPTBN1 UBIAD1 EXOSC5 PRKD3 TRIM14 RIC8A SDAD1
SNTB2 SSBP1 CAMSAP1 UBE2J2 ANKMY2 PAPOLA AHNAK SPIN4 HLA-B RAB5A PNPLA6 CCT3 TOP3B NECAP2 NDUFAF2 PPP2R5A ABITRAM COQ8B PKN1 TXNDC17 SEC23B SMYD3 GORASP2 GLCE GRSF1
HSPB1 SPRYD4 PRORP TATDN1 JARID2 CPPED1 VAMP2 ACTBL2 KATNA1 LRIG3 GBA1LP CPNE3 SPG21 STAMBP RNF187 XYLB CEP290 MAGEC2 TASOR2 POC1B PRNP NOL8 VPS4B DAPK3 NNMT
IGHMBP2 TTPAL ATG16L1 TTC33 RPS16 TRIP6 WASHC2C PCBP1 MSH2 GNAI1 TIMM22 PLPBP RC3H1 REPS1 APEX1 USP34 COG4 GMEB2 DDX49 LSM4 SMNDC1 CPD GMPS NFKB1 SLC19A1
GRAMD1A ZNF532 RCC2 PLCD3 QSOX2 KDM5C PODXL ELF1 EFNB2 IPO8 DPYSL5 PTGFRN TBCB ARID4A MAP2K1 GATB NID2 DMAP1 DCPS SYT1 DDT PPDPF STX18 CCDC102A ELP2
PRRC1 PARD3 METTL16 TCAF1 SFSWAP COL5A1 ACTR1B PHLDA3 PLBD1 PCNA DPP7 NCBP3 HEXIM1 PALM2AKAP2 ACOX3 GID4 PRPSAP1 PCCB ORC3 IQGAP3 MRPL13 ACBD3 UXS1 PCDHB8 MIOS
EPS15L1 ALDH1L2 EMC4 HOMER3 TROAP GRK6 PDE4D NFKBIL1 RUVBL1 HACL1 PDCD6IP POLG NFRKB CLPP ASH1L SLC25A1 STAU1 MYL9 AGTPBP1 RPS6KB1 NCBP2 LETMD1 SPTLC1 MYO1D EIF3G
PTPA PRDX1 NRDE2

Gene list: HEL_HAEMATOPOIETIC_AND_LYMPHOID_TISSUE
Acute Myeloid Leukemia cell line (Cancer Cell Line Encyclopedia)
Link: https://depmap.org/portal/cell_line/HEL_HAEMATOPOIETIC_AND_LYMPHOID_TISSUE
